Organism: Danio rerio
Source: FishEnrichr library GO Biological Process GeneRIF Predicted zscore
Set type: genes predicted for the term from their co-expression with genes already linked to it

Genes (51):
- mybpc1 (myosin binding protein C1)
- cap2 (cyclase associated actin cytoskeleton regulatory protein 2)
- ngs (notochord granular surface)
- ldb2a (LIM domain binding 2a)
- atp2a1 (ATPase sarcoplasmic/endoplasmic reticulum Ca2+ transporting 1)
- ppp3ca (protein phosphatase 3, catalytic subunit, alpha isozyme)
- cavin4b (caveolae associated protein 4b)
- epas1b (endothelial PAS domain protein 1b)
- ntn5 (netrin 5)
- hspg2 (heparan sulfate proteoglycan 2)
- vdac2 (voltage-dependent anion channel 2)
- myf6 (myogenic factor 6)
- cav3 (caveolin 3)
- col2a1b (collagen, type II, alpha 1b)
- lrp5 (low density lipoprotein receptor-related protein 5)
- chrnd (cholinergic receptor nicotinic delta subunit)
- trim63a (tripartite motif containing 63a)
- abrab (actin binding Rho activating protein b)
- dtnba (dystrobrevin, beta a)
- nme2b.2 (NME/NM23 nucleoside diphosphate kinase 2b, tandem duplicate 2)
- mul2 (mitochondrial E3 ubiquitin protein ligase 2)
- myo18aa (myosin XVIIIAa)
- mylpfa (myosin light chain, phosphorylatable, fast skeletal muscle a)
- col4a5 (collagen type IV alpha 5 chain)
- rtn4a (reticulon 4a)
- sgca (sarcoglycan, alpha)
- vgll2a (vestigial-like family member 2a)
- col12a1a (collagen, type XII, alpha 1a)
- gapdh (glyceraldehyde-3-phosphate dehydrogenase)
- rapsn (receptor-associated protein of the synapse, 43kD)
- mef2ca (myocyte enhancer factor 2ca)
- mybpc2b (myosin binding protein Cb)
- slc6a5 (solute carrier family 6 member 5)
- ppp2r3a (protein phosphatase 2, regulatory subunit B'', alpha)
- egfl6 (EGF like domain multiple 6)
- frem3 (Fras1 related extracellular matrix 3)
- stac3 (SH3 and cysteine rich domain 3)
- ldb3a (LIM domain binding 3a)
- rbm24b (RNA binding motif protein 24b)
- smyd1b (SET and MYND domain containing 1b)
- itgb1a (integrin subunit beta 1a)
- col4a6 (collagen, type IV, alpha 6)
- pvalb7 (parvalbumin 7)
- smyhc1 (slow myosin heavy chain 1)
- pdlim7 (PDZ and LIM domain 7)
- tnnt3a (troponin T type 3a (skeletal, fast))
- grnb (granulin b)
- rtn4b (reticulon 4b)
- atp1a2a (ATPase Na+/K+ transporting subunit alpha 2a)
- tmod4 (tropomodulin 4 (muscle))
- gas7a (growth arrest specific 7a)

Set: regulation of gene silencing (GO:0060968)
